Nitrazepam
Homo sapiens, Harmonizome dataset CTD Gene-Chemical Interactions

Link: http://ctdbase.org/detail.go?type=chem&acc=D009567
Set type: chemical
Association: gene-chemical associations by manual literature curation
Measurement: association by literature curation

Genes (7):
AKR1C1, AKR1C2, AKR1C3, AKR1C4, CASP3, CASP7, CYP3A4
